HCC1143
Homo sapiens, Harmonizome dataset CCLE Cell Line Gene Expression Profiles

disease: primary ductal carcinoma (Cell Line Ontology, CLO_0003630)

Set type: cell line
Association: gene-cell line associations by differential expression of gene across cell lines
Measurement: gene expression by microarray

High expression (272):
BRD4, AKAP8, HACL2, UMODL1-AS1, NOTCH3, WIZ, MAPRE1, IRX4, BRF1, TYMP, SIVA1, AKAP8L, TCF20, ZNF621, LOC642852, DYRK2, SUMO3, ASXL1, LLPH, CCL13, PACS2, CLUHP3, SLX9, PHKG2, POFUT1,
OBP2B, PWP2, TPX2, UBE2G2, INF2, KIF3B, NUP107, GHRLOS, PPP4R1, DZIP1L, SIN3B, AMDHD1, CYP7B1, CEP170B, DRICH1, RDH16, TRIP4, CDK5RAP1, LY6G5B, GABRP, CLBA1, CDK5RAP3, TMBIM4, SCRIB, AKT1,
MYRFL, SERPINA3, NFATC2IP, LRAT, AZIN1, SMOC1, KRT6B, PLXDC2, NUP85, CAND1, PNPO, RAB21, MASTL, FBXL6, ZMIZ2, BMP2, TK1, FOXK2, WNT8B, MIS18A, RAB12, FRS2, SHARPIN, QRICH2, JAG2,
RALBP1, ZNF707, ANKRD10, CA8, NR2C2AP, TEDC1, VAPA, KLHL34, SEZ6L2, CDCA4, CD109, BTG3, ICE2, MORC2, MRTFA, KCNA7, DLG4, ICOSLG, OBP2A, CNOT2, JOSD1, ADCK5, GLI4, FHIP1B, RECQL4,
ZNF619, RHBDF2, FZD8, TRAJ28, CCT2, LRRN2, ENPP6, ADAMTS10, LGALS3BP, ZC3H3, BRME1, KLHDC7B, TLR1, LTO1, NAPG, PRR23E, SLC5A1, SLC49A3, PEX26, MAMSTR, SYNGAP1, POU5F2, FKRP, DNAH2, GTF2H4,
CASP14, TLX3, RANBP17, CFAP70, SGSM2, TAFA4, EEF1D, RNF111, PARP10, ESYT3, PTTG1IP, BTNL9, SIRAL2, PPP1R14C, TRIM25, SPEF2, KLF6, USP31, WDR44, TFIP11, PPFIA1, FAABTP, RAPSN, FAM209B, IL17RB,
GRIP1, MBP, WBP2NL, SGF29, MTCL2, ZNF75A, GINS1, WDR62, ZBTB42, SREK1, RECQL5, THAP10, LINC00347, PPP4R1L, TONSL, TBC1D10A, EIF4A3, GGT7, DRG1, DISP1, PTPRK, ACTR5, TMEM44, SLC43A2, AKR1E2,
MCMDC2, BEND2, YME1L1, ATP6V1C1, DCLRE1C, TASOR2, ENO1, THOC5, MIA3, AGO2, SHANK3, MEIOC, SPDL1, ARHGAP21, FOXI1, METTL1, APOL6, TUG1, PURB, ZNF2, OCEL1, TRIM47, ZBTB21, PLSCR1, HORMAD1,
ARHGEF4, PANK3, TM9SF4, PIGL, RIBC2, SLC39A4, ZNF333, AZGP1, FBLN2, NXT1, PARP6, SLC5A2, ART3, SLC26A7, HELB, CA2, NOP56, TNF, IFNL2, NEMP1, CELSR1, ZNF251, LRRC3, TAF2, NFKBIL1,
SEMA4B, SLC52A1, SOCS6, CALML5, ESS2, UFD1, CNNM4, TOP3B, TMEM102, PRR14L, ALKAL2, ADRA1B, SH3PXD2B, SLC45A4, OAZ2, RTTN, PPP6R2, OPRK1, FLRT2, NPFF, SLC19A1, NUDT14, SMG1, P3H2, GNB3,
ACADVL, CCND1, MICAL3, OSBP2, MLNR, TRIB1, RPP38, KIAA1671, DHTKD1, DNAJA4, UBR5, OIP5, TRPV1, IRF9, PROKR2, ABI1, DIO3, PCDH19, RASD2, RTN4RL1, METTL4, AAR2

Low expression (449):
HBG2, LOC155060, THYN1, COX18, CTXN3, HADH, GPR50, NSMCE3, MBLAC1, FZD10, LOC284294, COPS6, LINC02078, LIX1, TRBV7-8, LOC286367, HSD17B4, LOC100128840, ZNF701, CAV3, GRM2, ARL6IP4, LOH12CR2, VPS26B, CRCP,
LOC400794, C2CD2L, IGHMBP2, GJB4, SHISAL2A, CDYL2, LAMTOR3, GATC, DEFB124, USP30, PMPCB, ASB8, FLJ16779, ATP8B3, ACSF3, H1-9P, CCAR2, NHLH1, RNF214, DNASE2, ETFRF1, RIC1, POLR1HASP, ANKIB1, ATP5MG,
IFITM10, ZRSR2, ATP5MF, OPRL1, OR10A4, CHID1, PPP2R3B, ZNF580, LAMB4, SEM1, GEMIN8, CCDC54, AIFM3, KRIT1, MYF6, F5, TEX13A, FDX1, RIBC1, LOC100630918, CD207, RNF8, TPT1, TRAPPC14, ZNHIT1,
VMA21, RAB33B, LAMTOR4, DUS4L, LINC00445, DRD3, KRT76, THRA, APAF1, SLC2A5, CFAP276, LOC440434, ZHX3, LEFTY1, FKTN, CAMK1G, ZNF491, EXOC2, CCDC90B, LOC286178, POU3F3, PDK1, SRPK2, PPP1R35, NUDT17,
NR4A3, PABIR3, TMEM60, UXT, PSMD10, H3C1, ZNF182, CCNG1, ADAM7, BUD31, DMAC1, SEC24B-AS1, OR12D3, AHCYL2, DENND4C, TTTY5, CARD11, LINGO3, WDR13, MTFR1L, CRISP3, AASDHPPT, PDHB, DUSP21, DPM3,
FRG1, TMEM256, WFDC12, TRIM68, PLPP6, CPSF4, ERVFRD-1, SYNRG, PIK3CG, ATP6V1F, LRRC41, PAX8, CXorf38, KDM5C, ZNF451, SMAP2, LINC01551, LOC100507477, KYAT1, MOG, H2BC9, KMT2E, SLC13A2, PTPRT, TMEM135,
CAPZA2, PRAMEF12, RPL23, EDF1, SLC35B4, WFDC1, HNRNPA1, SPARCL1, ACKR5, RAB30, ZNF436-AS1, ZNF816, CUL1, LOC100652972, IL19, RIPPLY1, VIT, PLA2G1B, ARMC10, TERF2IP, UBE2D3, ITPRIPL1, PPP2R2D, ACADSB, NSUN5P1,
PEBP1, RRAGA, PDE12, LURAP1, EN2, SLC51B, DNAJC30, PTGIS, MAT1A, LOC100134368, MTX2, TMEM225, UBXN6, NKIRAS2, SPATA8, MAGIX, GATB, SLC25A6, IFNK, SCGB1D1, HTR3A, BET1, LRP2BP, TSC22D3, SFTA2,
XPA, CLIC6, PMFBP1, MYL11, FCAMR, GLYCTK, MEGF9, ESPNL, KRTAP4-8, CSTL1, COXFA4, PCP4L1, ALG9, CEACAM21, PDE4C, HOXB3, MKLN1, AK3, KCTD7, GORASP2, PPDPFL, TRAPPC2, GNB2, PDHA1, FKSG29,
CMBL, ARFRP1, RAB11B, PCDHA3, LOC100505635, CCDC185, ATP5IF1, THAP5, FREY1, ATP5PF, HLA-F-AS1, CNP, MED24, NR0B2, SLC35H1, NELFB, CALY, VPS50, MPIG6B, LRTOMT, CETN1, HVCN1, GARIN2, UBQLN2, ACTN3,
IGLV9-49, NLRP13, SLC71A1, COMMD9, SRP9, USP28, COPS4, PCDHGB6, TECPR1, MLX, GTPBP10, DCAF12L2, NACAD, ST7-AS1, CCDC87, NDUFA3, TMEM130, DUSP22, SMARCE1, LRRC17, PKHD1, ZNF585A, LOC100130705, FAM8A1, HIBCH,
BRD10, LRRTM1, ACER1, CINP, PON1, KLHL15, ANKMY2, ZFX, LOC100129935, TFF3, MCEMP1, SYCE3, CCNI, AKR1B1, TMEM248, SEPTIN4, NGB, XIRP2, CDADC1, BRI3, DLD, IFT74, AQP2, NBR1, CHMP2A,
TRIM27, SEC24B, RABL6, HNRNPD, GABRR2, DCAKD, WFDC9, FGD2, PRDX6, COLCA1, NDP, HSDL1, KIAA1586, KRT74, HADHA, SIGLEC8, METTL27, RABL3, KNG1, HIKESHI, MOGAT1, SLC18A2, HYAL6P, LINC00687, FIS1,
TSPEAR, ZC3HC1, RSBN1L, LOC100506606, CLDN2, PRADC1, ETFDH, GRID2, COA3, AGBL3, ATP5MC2, FTSJ1, SOX3, CUL5, H4C1, EOLA2, DRC5, ZNF35, UCMA, ENTPD1, ATP5MC3, PLEKHA8, CSN3, CD99L2, NMBR,
VCF2, EZH1, NDUFS8, PGLYRP1, GPALPP1, MMUT, HTR2B, MYT1, NDUFS7, ZKSCAN3, ANAPC10, ANP32B, EIF2B1, SIMC1, B3GAT3, BLOC1S1, SEMA6D, LNPK, KCNV2, HSD17B11, HELZ, PPM1M, CLEC2B, ABCB10, PCDHGA1,
SCGB1C1, MTMR1, DNAAF6, RPS6KA3, STMP1, HADHB, TOLLIP, LINC00304, TMEM192, PBRM1, PLEKHJ1, ZNF189, CCDC12, KCNJ13, FUNDC1, TRAV8-3, MMAA, RNFT1, RIMOC1, FOXF1, DHRSX, KLHDC7A, FBXW5, PDAP1, COL5A3,
CYLC1, MT3, CDKL5, ATG4D, TEK, STPG2, RAP2A, C20orf203, TREML2, AFG3L2, CSHL1, TES, FBXO43, LOC100507419, ESRRG, PPP3CB, SIDT2, CHCHD3, CBLL1, HTR3C, H1-3, KCNQ2, VPS25, EGLN1, RBBP7,
JAK2, UROD, ZFYVE28, CSRNP3, TSR2, LOC283693, CXCL14, ZNF334, ANGPTL8, EIF3M, KMT2C, HEPACAM, CD300LB, LYZ, TBC1D19, SPMIP6, CST11, SMARCA5, RPUSD4, STK32A, LOC729173, SLC26A8, CIMIP1, TCERG1L
